Set: MP_ABNORMAL_PALATAL_SHELF_SIZE
Species: Mus musculus
Database: MSigDB 2026.2.Mm, Mammalian Phenotype Ontology
Description: anomaly in the size of either one or both of the palatal shelves compared to controls
Exact source: MP:0031461

Members (24):
Bmp7, Cask, Crkl, Dph1, Esrp1, Fgf9, Golgb1, Hand2, Ift140, Inpp5e, Msx1, Myh10, Pbx1, Pdgfc, Prickle1, Ptch1, Sim2, Sp8, Tbx1, Tbx2, Tgfbr3, Tmem107, Vangl2, Zeb1
